Protein processing in endoplasmic reticulum
Danio rerio, FishEnrichr library KEGG 2019

Set type: genes taking part in a curated pathway

Genes (176):
ero1a, xbp1, ern2, atxn3, mapk8b, sec24d, txndc5, stt3b, si:dkeyp-50d11.2, ssr4, pdia4, si:ch211-1i11.3, prkcsh, derl1, ssr3, mogs, calr, dnaja2a, skp1, sec23b, si:ch211-202f3.3, hsp90aa1.1, rbx1, sel1l, sec61b,
sec23a, edem3, zgc:153993, ube2d3, svip, sec61a1a, ssr1, pdia3, ngly1, ube2d1b, ssr2, stub1, stt3a, mapk10, hsp70l, ube2d4, bcl2b, edem1, atf4a, p4hb, calr3b, man1b1b, marchf6, os9, eif2ak2,
ddost, rrbp1a, traf2b, selenos, sec24b, atf4b, sec63, uggt1, syvn1, sar1ab, preb, hspa5, tusc3, capn1, derl3, man1a2, ube2j1, uggt2, nsfl1c, capn2a, dad1, edem2, sil1, mbtps2, hsp70.1,
dnajb12a, sec31a, lman2, dnajc5gb, dnajb11, rad23ab, capn2l, sec24a, sar1b, dnajc1, hspa1b, rpn2, pdia8, ube2d2l, cryaba, ckap4, hspa8, ubxn6, man1a1, derl2, yod1, plaa, ganabb, tram1, sec61a1b,
wfs1b, dnajc5ga, cryaa, dnajc5aa, hspbp1, hsp90aa1.2, bcl2a, ube2j2, hyou1, herpud1, hspa4l, rnf185, map3k5, ube2d1a, hsp90ab1, ube2d2, dnajc10, bag1, amfra, pdia6, eif2ak3, dnaja1, dnajb2, ube2g1a, eif2s1b,
sec61g, ero1b, ufd1l, lman1, sec31b, vcp, sec13, sec62, mapk9, rpn1, rrbp1b, hsp70.3, rad23b, erlec1, canx, cul1b, man1b1a, dnajb1a, hsp90b1, capn2b, mapk8a, eif2ak4, eif2ak1, ube4b, nploc4,
baxa, mbtps1, prkn, dnajc5b, ube2g1b, map2k7, nfe2l2a, calr3a, capn1b, capn1a, dnajb1b, dnajc3a, rnf5, pkz, bcap31, ubqln4, cul1a, traf2a, fbxo2, atf6, bag2, sec24c, rad23aa, atf6b, hsc70,
ube2g2
